positive regulation of transcription from RNA polymerase I promoter (GO:0045943)
Drosophila melanogaster, FlyEnrichr library GO Biological Process 2018

Set type: genes annotated to a Gene Ontology biological process

Genes (9):
ath, CG3071, l(2)k09022, nclb, rept, Rpt4, TAF1B, TAF1C-like, udd
